Autoimmune vasculitis
Homo sapiens, DisGeNET, all sources

UMLS: C1328843
Class: Disease or Syndrome

Score below 0.1, mostly text-mined (7):
PRTN3, MPO, CTSC, ELK3, EPHB1, IL2, SLC6A2
